Organism: Xenopus laevis
Source: Gene Ontology annotations
Aspect: molecular function
Evidence codes: ISS sequence or structural similarity

Genes annotated directly (1):
- slc35d4.L (solute carrier family 35 member D4 L homeolog): enables, ISS

GO term: UDP-N-acetylglucosamine transmembrane transporter activity
Enables the transfer of a UDP-N-acetylglucosamine from one side of a membrane to the other. N-acetylglucosamine is a substance composed of N-acetylglucosamine, a common structural unit of oligosaccharides, in glycosidic linkage with uridine diphosphate.
Identifier: GO:0005462
Parent terms: is a pyrimidine nucleotide-sugar transmembrane transporter activity
